Disease: immunodeficiency, common variable, 4
Species: Homo sapiens
Database: GenCC gene-disease validity submissions
Identifier: MONDO:0013284

Genes (1):
- TNFRSF13C (TNF receptor superfamily member 13C): limited (autosomal recessive, ClinGen) PMID:11509692 PMID:12387744; limited (unknown, Labcorp Genetics (formerly Invitae)) PMID:15294936 PMID:15294946; moderate (autosomal recessive, PanelApp Australia) PMID:19666484 PMID:26613719; supportive (autosomal recessive, Orphanet) PMID:19666484
